Organism: Homo sapiens
Source: Harmonizome dataset TargetScan Predicted Nonconserved microRNA Targets
Set type: microRNA
Association: target gene-microRNA associations predicted using nonconserved miRNA seed sequences
Measurement: association by computational motif search

Genes (694):
ARIH2, ADK, CDON, ZFYVE26, KLHL38, ZSCAN31, USP47, CASTOR3P, MRPS10, NAP1L2, AK3, PSMC2, CLSTN2, EVPLL, PTPRZ1, MORN5, SMYD1, HMX2, UBE2QL1, STAB2, WFIKKN2, PTGS1, GABRA4, PCDH15, WASF2,
REG3G, C17orf67, TLL2, TMEM123, CASS4, SMC4, TIAM1, SHCBP1, PGS1, NFX1, NCAPH, GORAB, PTGER2, FHL1, USP14, GSTM3, LONRF1, INF2, MTMR8, PPP1R9B, VPS53, CAMKMT, MOCS1, ITGA11, CDRT15L2,
COX20, PLBD2, KIN, NAB2, PRPH, PIGK, TMEM179B, SH3BGRL2, DDIT4L, ANKRD23, NRSN1, ABTB2, PUSL1, GPR179, ZNF862, MAB21L3, CDH6, RAB29, LAPTM4B, CD36, EID1, PRDX2, TMEM169, SH3TC2, RHBDD3,
FNDC3B, CYP4F3, ZNF322, HLA-DPA1, BCL2L15, TRIM46, PUM2, SRRD, FGF23, NLGN4X, ZNF322P1, ETFRF1, CSF1R, RAB3GAP1, TRIM26, NR2E3, GPC3, TMEM201, RBPJL, RHBG, ARHGEF6, KLRC3, UBE2A, LZTS3, PRXL2B,
RIPK2, UNC45A, NAA30, JUP, MICU3, DHDDS, CHMP3, KCNIP1, YPEL3, SFXN2, SIAE, ADAMTS4, PRMT6, NQO1, ZCRB1, ZFAT, CCDC13, SLC25A13, TVP23A, RNF103-CHMP3, CYP27B1, CHERP, TNFSF8, CAV2, RASSF2,
ATP11B, CTSC, MDGA1, CFAP298, HJURP, ZHX2, KCND1, AGAP3, THSD4, MAML1, TENM4, CDIP1, SLC10A7, INHBE, FGF5, MVD, FAM170B, HEXA, C9orf163, CACNA2D4, HHIPL1, TP73, BRD2, NOL4L, FUT8,
LTBP2, NDUFAF5, ZMAT2, TUFM, OAS2, VPS39, ZNF319, ABCD4, ERG28, CDC25B, ACVR2B, TTC39A, SMARCC2, POLR3K, GIMAP1-GIMAP5, TMPRSS4, NEURL1, ALKBH1, ARSD, PIPOX, GIMAP5, PPM1M, RASSF7, UBA52, PABPC1L2B,
PCDH11X, CBFB, PCDH11Y, SELENOO, C10orf88, RNF40, PIM1, TM4SF18, RELA, TEKT4P2, SEC62, BRPF1, SLC31A2, SCML1, TREML4, PTCD3, SMYD5, IKZF1, CHAF1A, PLXNB2, PLAGL2, DENND11, CA13, FKBP11, HTRA3,
FMO5, MARK2, PTK7, GRIP2, CORO7, DMTN, HRH3, C2CD5, LCP1, PIGY, NCMAP, TET1, ST3GAL1, RND1, ASB13, TIPE3, ERICH3, TRIM33, AKIRIN2, CLDN2, ADAMDEC1, SEC16B, AWAT2, PPP2R5A, TMEM138,
SDHAF2, NBN, ANKRA2, NEUROD4, STEAP2, CST9, KIF11, TGM4, SH3GL2, SYNDIG1L, RALYL, CCDC34, CILP, FAM86B1, SPIN3, MFAP3L, SDHC, KIR2DL5B, DR1, KALRN, MACC1, KIR2DS4, CATSPERT, COL16A1, KIR2DL5A,
TRIM35, FAM86B2, LRIT3, NRK, DNAJC18, HOXA3, OSR1, NEK5, ITGAL, PRR18, KIR3DL1, CEACAM3, TSPAN9, IER3IP1, CNKSR3, PPP6C, HDAC9, MAP3K11, ENKUR, NXPE3, BTN2A2, CEACAM7, PALM, KIR2DS2, TLR5,
SFT2D3, VPS72, KIR2DL3, SCUBE3, SMPD3, ZNF84, TCEA2, PSMB2, SLC5A7, EEF2KMT, SPATA2L, TRIM25, IL13, DAB2, DOCK9, ETV4, SLC6A12, GIMAP1, RGS5, TSPYL1, LRPPRC, ULK3, PRPH2, SLC23A3, PPIL2,
ZNF607, ITIH6, SYT13, TPP1, SP1, ZNF385A, FLJ45513, LSM12, C1orf198, ZNF34, ULK1, LCE1F, SRR, SMYD4, SYTL5, S100PBP, HRH4, PRKAB2, CD2, TLK2, ARL6IP1, RFC3, FAXDC2, SBSPON, ZNF839,
COL5A2, XYLT1, PTPN14, AKAP6, ATP6V0D1, PAPOLB, NUP62, MARK3, SLC7A6, NSUN4, KIR2DS5, PLSCR3, FNDC1, MISP, ADD3, KIR3DL2, CAV3, USP53, UBE2NL, NEBL, PLCD4, CYLD, HMG20A, GDE1, PAEP,
ZNF213, ZNF112, SENP8, FKBP1A, TMEM106A, CEP85, TNFRSF10B, SLX4, MST1R, SPTBN4, DDX60L, KCTD7, NSUN2, IRF4, TUBA8, ST8SIA3, SLC7A6OS, SIK3, SLITRK4, UHMK1, NRBP2, DISC1, TBC1D20, GIP, LRRC8E,
TRIAP1, UROC1, WDR26, WDR77, NELFCD, RPP30, MRPS12, TMSB4Y, DUSP18, BIVM, MAP7, SEMA3E, GPR158, SUPT3H, TCF4, TMCO1, C20orf202, TRIOBP, TNNI1, ZNF583, C21orf91, RUNX3, ATP2B4, NEMP2, HAP1,
LINC02914, ZNF561-AS1, PLA2G15, MKRN1, ZNF135, SNX17, TRIM29, TRIM4, KCNK10, TMEM215, COPS8, CRHR2, CDYL2, GOLGB1, SLC25A24, WHR1, SHFL, ODAD1, CXCR5, CYBRD1, SLC13A4, NCR3, TMEM187, ADAMTS10, RNFT2,
NAT16, SERPINB9, REEP5, HEMK2, EDNRA, SLC36A3, NTSR1, DND1, HSPB6, TAFA3, WIPF3, TBX15, KTI12, BPIFB2, CYS1, CREB3L4, GUCY1A1, XPO4, RTF1, KCNS1, PDCD11, DNAJC5B, SUFU, ZNF737, TIGIT,
SPTBN1, CDC6, CUX1, COQ8A, ZNF829, IFNK, C11orf68, DHRS4L1, PRSS12, TMEM154, SLC7A10, IKZF4, YWHAE, TPI1, LMAN2L, TRIM9, NHSL3, ABCC12, LPIN3, MGMT, MYD88, ASXL2, ACTR2, RD3, ZSCAN29,
TNS4, SFMBT2, SGSM3, HSPA6, ZNF260, RNF41, DHRS4, GRM2, SRGAP2, CAVIN1, EMILIN3, PKIG, AARS1, FOXE3, CCDC80, OVOL1, HSPA12A, ZNF197, AURKA, DENND2D, IGF1R, SLC17A4, PHF2, LIG3, CRIPTO,
SRSF1, FRAS1, TEX264, KLF3, TESPA1, SF3A1, CYTH4, PFN2, RPL7L1, RGMB, ZFP28, RYK, LOXHD1, PLCB3, MYO18B, ALG3, HLA-DOB, RHBDL1, SGTA, ERP44, SPTLC2, MYNN, PVALB, ERCC6L, TMC2,
EPB41, SNTB2, RASSF4, RPL31, STK35, NANOS1, CCL1, PLGLB1, PLGLB2, GSTM5, GFAP, PITX1, MAP3K7CL, PAQR3, EHD2, IFFO2, TMCO4, EFS, ZYG11A, AQP2, ARL4C, SPATA31H1, POM121L12, AQP9, CHRNA1,
MMRN1, NRAS, CCDC142, ZNF875, POLR3A, MINDY2, DESI2, MIEF1, RUSF1, SLC16A7, DDX31, NRG4, ATP1B1, LOC100287036, IDE, ABHD12, FBXL14, ZNF418, CCDC59, ARFGAP3, RLBP1, COPZ1, EFNA5, NUDT11, DIPK1A,
GLT8D1, ITPK1, RUFY3, ERAL1, GON4L, SETBP1, CNNM2, TPM1, IGDCC4, ADGRE1, FAM78A, CYP2F1, SPN, CD47, RPS5, PM20D1, N4BP1, CHP1, CDK10, TKT, RPEL1, DHRS4L2, MS4A7, FAM13B, IL9R,
TEX2, GOSR2, CD151, HP1BP3, RBMS2, NOL3, BTBD10, RNF5, PMF1, NRIP2, RRM2B, ZNF689, RAB30, TMEM132E, KCNQ3, SOWAHC, MBLAC2, ASCL4, JMJD6, PGF, MFHAS1, PTGIR, JAZF1, RGS7BP, PRELID1,
ZNF292, POLDIP3, LY6G5B, FNDC9, HSD17B10, EDN2, STAM, SSPN, CERS3, CYBB, UPB1, PDE1B, SEMA3G, HECTD3, TIMP4, LMF2, SOX10, PSME3IP1, CRK, IFT22, UBE2O, DDX23, PTPRB, ACTR5, IL11,
MPL, ARHGEF2, SYT1, ZNF853, SYT9, ZNF74, NECAP2, MTHFS, MRPL49, LINC02908, SUPT6H, ACBD5, LGALS3BP, VAMP1, TRIM37, FAS, TOR1AIP2, FBXO25, HMCES, COG6, SLC41A1, COG4, KDM4D, SAMD10, SEC14L4,
PDRG1, ST20-MTHFS, TAS1R1, DNAJC16, ARAF, LGALS8, MASP1, CLIC6, SMAD5, PAK4, ATG9B, RHBDD2, FOXC1, CD82, ACP3, REM1, BTNL3, HLA-DQA1, C1orf226

Gene set: hsa-miR-4436b-3p
Link: http://www.targetscan.org/cgi-bin/targetscan/vert_70/targetscan.cgi?mirg=hsa-miR-4436b-3p
